protein-tyrosine sulfotransferase activity
Macaca mulatta, Gene Ontology annotations

Catalysis of the reaction: 3'-phosphoadenosine 5'-phosphosulfate + protein tyrosine = adenosine 3',5'-bisphosphate + protein tyrosine-O-sulfate.

Identifier: GO:0008476
Synonyms: protein-tyrosine sulphotransferase activity
Parent terms: is a sulfotransferase activity; is a catalytic activity, acting on a protein
Aspect: molecular function
Evidence codes: IBA biological aspect of ancestor; IEA electronic annotation

Genes annotated directly (2):
- TPST1 (tyrosylprotein sulfotransferase 1): enables, IEA; IBA
- TPST2 (tyrosylprotein sulfotransferase 2): enables, IEA; IBA
